developmental and epileptic encephalopathy 96
Danio rerio, Alliance of Genome Resources disease annotations

A developmental and epileptic encephalopathy characterized by onset of seizures in the first days or weeks of life that has material basis in heterozygous mutation in the NSF gene on chromosome 17q21.

Identifier: DOID:0070377
Synonyms: DEE96
Parent terms: is a autosomal dominant disease; is a developmental and epileptic encephalopathy
Evidence codes: IEA electronic annotation

Associated genes (2):
- nsfa (N-ethylmaleimide-sensitive factor a): implicated via orthology, IEA based on NSF (Hsa)
- nsfb (N-ethylmaleimide-sensitive factor b): implicated via orthology, IEA based on NSF (Hsa)
